Organism: Homo sapiens
Source: ChEA3 tissue library, endocrine glands
Content: genes co-expressed with the factor in samples of this tissue

Co-expressed genes (300):
RPS3AP46 CCNI2 CCDC170 RPGRIP1 HNRNPA1P3 RP3-499B10.3 PPP3CA SPATA4 TBR1 MS4A2 RBFOX3 KCNJ3 RP11-113I24.1 CDIN1 PCDHB1 SLC60A2P1 FAM124A TNFSF13B AMER2 HS3ST1 RPL21P18 MTHFD2P1 RP11-93O17.2 SENP2 DCD
MTFMT RPS6KA6 ZNF688 HEPACAM AC006509.7 BMPR1B TTC7B SLC25A48 PDGFA PCDHGA10 ST18 LCMT2 ZNF302 RPS6P20 USP8 TP53AIP1 NCALD AP006285.1 AP006285.2 C16orf54 SCYL3 PLEKHA3 LPAR4 UBE2D4 NKX3-1
RP11-354K4.1 GBP1P1 BTN3A2 SIX3 PLAG1 ARID3A SKA1 SCN2B CTB-50L17.14 DPP6 TDRD12 GMFB B3GALT1 SEZ6 KRT26 PHACTR1 BPIFB1 CACNA1A ADRA1A RP11-730A19.5 FGF23 FANCD2 MSR1 CTD-2206N4.4 NTNG1
LRTM1 ELMOD1 KAT7 RPL7AP14 TFAP4 ST8SIA1 GFOD1 PRRG3 USP27X AC000367.1 NEUROD2 GPM6A NMD3 HMGN1P14 MIXL1 ZNG1E RASGEF1B MARCHF6 RP4-775C13.1 APOOL TMEM105 ADD2 ZNF333 CLDN11 PKD1L2
MARVELD2 AC012454.4 FCHO1 RRN3P3 MTCO1P11 RP11-1348G14.1 HOATZ ESRRB AKR1B10 KLLN SINHCAFP3 CNR2 AL645728.1 ZNF414 EML6 UBTFL11 RAB12 DIS3L COX7B ADAMTS4 LSM6 AC004953.1 ZNF835 PLD5 CYP2C19
KCNJ15 COMMD1 CARMIL1 BACH2 MED19 APOBEC3D TRAPPC4 EFCAB11 RP11-680E19.1 B3GNT7 WDR31 SCIN MYO15A RASGRP4 CLPX PPM1N CSMD1 STK31 DNMT3A LRRC36 ARID5B AC005154.7 MOGAT3 SNRPG TBP
RP11-713H12.1 EEF1A1P31 NEK5 SENP5 RP11-452N17.1 GVQW1 PRRT2 CCDC15 HNF4A B3GAT2 TMEM91 LYPD4 SLITRK5 PMP2 ANKRD44 RND1 KIN RPSAP48 RP11-2I17.1 ATRIP DDX4 RP11-43P5.1 PCDHGA6 CAPN12 KCNK6
RP5-1121H13.1 C11orf98 THEMIS TCL1B AC009967.3 MTND2P31 KLRK1 OR4L1 AC006499.6 DPPA3 SERPINB13 UGT1A4 CYP4F30P CDKL4 KARS1P3 KIRREL2 CEP44 PIH1D2 CPEB1 ANKRD13D PTGR3 MX2 BEST1 TREX1 KCNJ6
ASMT COG8 MLLT3 OLAH DAND5 TIMM50 PPIL4 CHAD POMP ZNF699 RP11-577H5.5 GP5 RP11-407P2.1 RP11-462B18.1 UBE2N RP11-628J14.1 ZNF558 LIN52 NDUFV3 SCLY CTD-3088G3.8 RP1-34L19.1 LRRC69 CTD-2521M24.4 BRICD5
SRPK3 LMOD3 DAAM1 NAT16 CRIPT KBTBD2 RNF122 RP11-613M5.2 MYADML LDLRAD2 MAFF PITX1 RP11-343C2.9 PTPN2 KARS1 TMEM106A CRABP2 KCNJ2 PPM1K ZNF26 BNIPL ME2 CASK CFAP251 CNKSR2
ZNF362 VIPR2 CRB1 CLCN2 MYOG SLC6A14 HIF3A LRAT SOX11 SFXN5 UPK3BL1 NOVA1 TCAF2 HTATSF1P1 MRPS23 WIPF3 NOG ZNF716 KBTBD12 RP11-324H7.1 THAP6 KNL1 EEF1AKMT3 DAW1 ZNF561
HS3ST3B1 ACAA2 SFI1 CEACAM5 CNOT11 BCL10 ANKS1B DACT3 FCF1 C2orf68 CEP43 RAD54L2 GPR35 ANKDD1A FAM76A FZD7 PGA3 CCNDBP1 INPP5F AXL CD47 SLC3A1 EMP2 GPR85 SLC2A4

Transcription factor: RHOXF2B (Rhox homeobox family member 2B)
